Organism: Homo sapiens
Source: MSigDB C2, Enrichment Map gene sets

Genes (15):
EEF2, EEF2K, EIF1, EIF1AX, EIF2S1, EIF2S2, EIF2S3, EIF3A, EIF4A1, EIF4A2, EIF4E, EIF4G1, EIF4G2, EIF5, EIF6

Pathway: BIOCARTA_EIF_PATHWAY
